polyol transmembrane transport
Aspergillus nidulans FGSC A4, Gene Ontology annotations

The directed movement of polyols, any polyhydric alcohol, across a membrane.

Identifier: GO:0015791
Parent terms: is a organic hydroxy compound transport; is a transmembrane transport
Child terms with annotated genes: glycerol transmembrane transport (6); myo-inositol import across plasma membrane (4)
Aspect: biological process
Evidence codes: IEA electronic annotation

Genes annotated directly: involved in, IEA (10):
ANIA_02465 ANIA_02794 ANIA_02869 ANIA_03210 ANIA_04316 ANIA_05323 ANIA_06804 ANIA_08912 ANIA_10812 ANIA_10845

Further genes annotated to more specific terms (7):
- ANIA_02475 (putative sugar transporter mstB)
- ANIA_02822 (MIP/aquaporin family protein)
- mfsA (glucose-inactivated glycerol proton symporter STL1)
- ANIA_00830 (uncharacterized protein)
- ANIA_07618 (MIP/aquaporin family protein)
- ANIA_10692 (uncharacterized protein)
- ANIA_03915 (uncharacterized protein)
